MP_INCREASED_URINE_SODIUM_LEVEL
Mus musculus, MSigDB 2026.2.Mm, Mammalian Phenotype Ontology

higher than normal amount of sodium in the urine

Exact source: MP:0006316

Members (27):
- Abcg2 (ATP binding cassette subfamily G member 2 (Junior blood group))
- Clcnkb (chloride channel, voltage-sensitive Kb)
- Cldn2 (claudin 2)
- Cldn7 (claudin 7)
- Cybb (cytochrome b-245, beta polypeptide)
- Drd2 (dopamine receptor D2)
- F2r (coagulation factor II thrombin receptor)
- Kcnj10 (potassium inwardly-rectifying channel, subfamily J, member 10)
- Kcnk5 (potassium channel, subfamily K, member 5)
- Lin7c (lin-7 homolog C, crumbs cell polarity complex component)
- Lrba (LPS-responsive beige-like anchor)
- Mmut (methylmalonyl-Coenzyme A mutase)
- Mpv17 (MpV17 mitochondrial inner membrane protein)
- Nr3c2 (nuclear receptor subfamily 3, group C, member 2)
- Scnn1g (sodium channel, nonvoltage-gated 1 gamma)
- Sgk1 (serum/glucocorticoid regulated kinase 1)
- Slc12a1 (solute carrier family 12, member 1)
- Slc2a9 (solute carrier family 2 (facilitated glucose transporter), member 9)
- Slc4a11 (solute carrier family 4, sodium bicarbonate transporter-like, member 11)
- Slc4a4 (solute carrier family 4 (anion exchanger), member 4)
- Slc5a2 (solute carrier family 5 (sodium/glucose cotransporter), member 2)
- Stk39 (serine/threonine kinase 39)
- Stub1 (STIP1 homology and U-Box containing protein 1)
- Tfcp2l1 (transcription factor CP2-like 1)
- Umod (uromodulin)
- Vdr (vitamin D (1,25-dihydroxyvitamin D3) receptor)
- Wnk4 (WNK lysine deficient protein kinase 4)
